Organism: Homo sapiens
Source: Harmonizome dataset HMDB Metabolites of Enzymes
Set type: metabolite
Association: protein-metabolite associations by manual literature curation
Measurement: association by literature curation

Genes (80):
- PLCD4 (phospholipase C delta 4)
- PLSCR5 (phospholipid scramblase family member 5)
- PIGS (phosphatidylinositol glycan anchor biosynthesis class S)
- INPP5D (inositol polyphosphate-5-phosphatase D)
- ATP8B1 (ATPase phospholipid transporting 8B1)
- PIGT (phosphatidylinositol glycan anchor biosynthesis class T)
- ATP10B (ATPase phospholipid transporting 10B (putative))
- PIGN (phosphatidylinositol glycan anchor biosynthesis class N)
- PIGC (phosphatidylinositol glycan anchor biosynthesis class C)
- ATP8B2 (ATPase phospholipid transporting 8B2)
- PIGF (phosphatidylinositol glycan anchor biosynthesis class F)
- PIGO (phosphatidylinositol glycan anchor biosynthesis class O)
- PLCZ1 (phospholipase C zeta 1)
- PLA1A (phospholipase A1 member A)
- PIGX (phosphatidylinositol glycan anchor biosynthesis class X)
- CAVIN2 (caveolae associated protein 2)
- PTDSS1 (phosphatidylserine synthase 1)
- PIGA (phosphatidylinositol glycan anchor biosynthesis class A)
- ATP11C (ATPase phospholipid transporting 11C (ATP11C blood group))
- PLCG2 (phospholipase C gamma 2)
- PLCE1 (phospholipase C epsilon 1)
- ATP11B (ATPase phospholipid transporting 11B (putative))
- ATP9A (ATPase phospholipid transporting 9A)
- PLCB3 (phospholipase C beta 3)
- PIGU (phosphatidylinositol glycan anchor biosynthesis class U)
- PIK3CB (phosphatidylinositol-4,5-bisphosphate 3-kinase catalytic subunit beta)
- ATP10A (ATPase phospholipid transporting 10A (putative))
- PIGB (phosphatidylinositol glycan anchor biosynthesis class B)
- PLSCR1 (phospholipid scramblase 1)
- PREX1 (phosphatidylinositol-3,4,5-trisphosphate dependent Rac exchange factor 1)
- PIGV (phosphatidylinositol glycan anchor biosynthesis class V)
- ATP8B4 (ATPase phospholipid transporting 8B4 (putative))
- PIGQ (phosphatidylinositol glycan anchor biosynthesis class Q)
- PIGH (phosphatidylinositol glycan anchor biosynthesis class H)
- INPPL1 (inositol polyphosphate phosphatase like 1)
- PIGY (phosphatidylinositol glycan anchor biosynthesis class Y)
- PIGM (phosphatidylinositol glycan anchor biosynthesis class M)
- PIGW (phosphatidylinositol glycan anchor biosynthesis class W)
- PLSCR4 (phospholipid scramblase 4)
- PLCXD3 (phosphatidylinositol specific phospholipase C X domain containing 3)
- PLCB1 (phospholipase C beta 1)
- PIK3CD (phosphatidylinositol-4,5-bisphosphate 3-kinase catalytic subunit delta)
- ACAP1 (ArfGAP with coiled-coil, ankyrin repeat and PH domains 1)
- PIGG (phosphatidylinositol glycan anchor biosynthesis class G (EMM blood group))
- PIK3C3 (phosphatidylinositol 3-kinase catalytic subunit type 3)
- PTEN (phosphatase and tensin homolog)
- PITPNM2 (phosphatidylinositol transfer protein membrane associated 2)
- PLCXD2 (phosphatidylinositol specific phospholipase C X domain containing 2)
- PIP4P2 (phosphatidylinositol-4,5-bisphosphate 4-phosphatase 2)
- PLTP (phospholipid transfer protein)
- PITPNB (phosphatidylinositol transfer protein beta)
- ATP10D (ATPase phospholipid transporting 10D (putative))
- PISD (phosphatidylserine decarboxylase)
- PLCG1 (phospholipase C gamma 1)
- PITPNC1 (phosphatidylinositol transfer protein cytoplasmic 1)
- ATP8A2 (ATPase phospholipid transporting 8A2)
- TPTE2 (transmembrane phosphoinositide 3-phosphatase and tensin homolog 2)
- PLCH2 (phospholipase C eta 2)
- ASAP1 (ArfGAP with SH3 domain, ankyrin repeat and PH domain 1)
- ATP8B3 (ATPase phospholipid transporting 8B3)
- PLEKHA8 (pleckstrin homology domain containing A8)
- PLSCR3 (phospholipid scramblase 3)
- PTDSS2 (phosphatidylserine synthase 2)
- PIGZ (phosphatidylinositol glycan anchor biosynthesis class Z (Gwada blood group))
- PITPNM1 (phosphatidylinositol transfer protein membrane associated 1)
- PLCD1 (phospholipase C delta 1)
- PITPNA (phosphatidylinositol transfer protein alpha)
- PLCB2 (phospholipase C beta 2)
- ATP8A1 (ATPase phospholipid transporting 8A1)
- PLCB4 (phospholipase C beta 4)
- PLCXD1 (phosphatidylinositol specific phospholipase C X domain containing 1)
- PLSCR2 (phospholipid scramblase 2)
- PITPNM3 (PITPNM family member 3)
- PIGL (phosphatidylinositol glycan anchor biosynthesis class L)
- PIK3CG (phosphatidylinositol-4,5-bisphosphate 3-kinase catalytic subunit gamma)
- PIP4P1 (phosphatidylinositol-4,5-bisphosphate 4-phosphatase 1)
- PLCD3 (phospholipase C delta 3)
- PLCH1 (phospholipase C eta 1)
- ATP11A (ATPase phospholipid transporting 11A)
- PIK3CA (phosphatidylinositol-4,5-bisphosphate 3-kinase catalytic subunit alpha)

Set: PIP2(20:4(8Z,11Z,14Z,17Z)/18:1(9Z))
Link: http://www.hmdb.ca/metabolites/HMDB10139
